Organism: Homo sapiens
Source: DSigDB
Evidence: ChEMBL activity

Targets (2):
- DRD1 (dopamine receptor D1): Potency 11220.2 nM
- MTOR (mechanistic target of rapamycin kinase): Potency 11668.1 nM

Compound: Ifenprodil
